GO term: post-translational protein modification
Species: Canis lupus familiaris
Database: Gene Ontology annotations
Description: The process of covalently altering one or more amino acids in a protein after the protein has been completely translated and released from the ribosome.
Identifier: GO:0043687
Synonyms: post-translational amino acid modification; post-translational modification; posttranslational amino acid modification; posttranslational modification; posttranslational protein modification; PTM
Parent terms: is a protein modification process
Child terms with annotated genes: protein poly-ADP-ribosylation (7); protein auto-ADP-ribosylation (7); protein modification by small protein conjugation or removal (585)
Aspect: biological process
Further genes annotated only to more specific terms: 594
Evidence codes: IBA biological aspect of ancestor; IEA electronic annotation; ISS sequence or structural similarity

Genes annotated directly (2):
- STT3A (STT3 oligosaccharyltransferase complex catalytic subunit A): involved in, IBA; IEA
- STT3B (STT3 oligosaccharyltransferase complex catalytic subunit B): involved in, ISS; IBA; IEA

Genes annotated directly: involved in, IEA (16):
ATG5, BAZ1B, CCNA2, CDK2, GOLGA7, HLCS, JAK2, METAP1D, NAA50, PDF, RHBDD1, RPS6KA5, SIRT6, SUMF1, USP34, ZDHHC9
